Organism: Rattus norvegicus
Source: Institute of Bioinformatics, Enrichment Map gene sets
Note: members projected from human orthologs

Genes (144):
Ube2d2, E2f5, Anapc7, Cdk1, Anapc10, Tgfb3, Strap, Cited1, Nup214, Foxo4, Ccnb2, Sptbn1, Ptk2, Smurf1, Ctnnb1, Wwtr1, Anapc2, Vdr, Anapc5, Junb, Mapk14, Dynlrb2, Ube2d1, Irf2bp1, Pxn,
Ewsr1, Snx4, Rbl1, Snx6, Rbx1, Jun, Map2k3, Zfyve9, Foxo1, Prkcg, Nfyc, Smad7, Ccne1, Tgfb1, Esr1, Smad6, Stk11ip, Brca1, Mapk1, Prkar1b, Hoxa7, Snx2, Tfdp2, Snip1, Nfya,
Tp73, Smad2, Snx1, Rhoa, Sp1, Rb1, Lef1, Dab2, Zeb1, Ube2d3, Mapk8, Fzr1, Skp1, Daxx, Cops5, Tgfbr2, Skil, Trap1, Cdk4, Cdc27, Nup153, Prkcd, Zfyve16, Nfyb, Crk,
Tgif1, Prkcb, Ap2b1, Anapc4, Pik3r2, Fos, Cav1, Pdk1, Cdkn1a, Atf3, Ncoa1, Crebbp, Btrc, Fnta, Ets1, Prkar2a, Akt1, Cd44, Smad4, Jund, Hspa8, Map4k1, Ppm1a, Rbl2, Nme1,
Dcp1a, Map2k6, Xpo1, Hnf4a, Pik3r1, Cdk6, Hgs, Zeb2, Fkbp1a, Mef2c, Ctcf, Hdac1, Ar, Arrb2, Stk11, Smurf2, Map3k7, Kpnb1, Runx2, Ing2, Tp53, Foxo3, Pml, Atf2, Cul1,
Cdc25a, Myc, Smad3, Sdc2, Dynlrb1, Snw1, Ccnd1, Bcar1, Cdk2, Cdc16, Sparc, Tgfbr3, Tgfbr1, Foxh1, Anapc1, Tgfb2, Mapk3, Pard6a, Ppp2r2a

Pathway: TGF_beta_Receptor
